Compound: AZ2858
Species: Homo sapiens
Database: Probes & Drugs

Targets (4):
- CCNE1 (cyclin E1): cellular pActivity 6.27
- CCNE2 (cyclin E2): cellular pActivity 6.27
- CDK2 (cyclin dependent kinase 2): cellular pActivity 6.27
- GSK3B (glycogen synthase kinase 3 beta): inhibitor; biochemical pActivity 8.31; cellular pActivity 7.12
